Organism: Homo sapiens
Source: Enrichr library DisGeNET
Set type: genes associated with a disease
Resource: https://www.disgenet.org

Genes (44):
APC, ATF1, CASP3, CD6, CDK4, CDKN2A, CFC1, DDIT3, EBP, ERBB3, ERG, EWSR1, FGFR2, FUS, GLI1, HCCS, HMGA2, HSP90AA1, IGF1, IL6, MAK16, MDM2, MTOR, NNAT, PDGFA,
PDIK1L, PIK3CA, PIK3CB, PIK3CD, PIK3CG, PML, PNO1, PPARG, PRG4, PTBP1, RBMS3, RET, SRRM2, TAF15, TCF12, TEC, TP53, YBX1, ZIC1

Gene list: Myxoid/Round Cell Liposarcoma
